Organism: Mus musculus
Source: MSigDB 2026.2.Mm, GO biological process

Members (62):
- Ascc3 (activating signal cointegrator 1 complex subunit 3)
- Atm (ataxia telangiectasia mutated)
- Birc2 (baculoviral IAP repeat-containing 2)
- Cbl (Cbl proto-oncogene)
- Cdc34 (cell division cycle 34)
- Cul1 (cullin 1)
- Cul3 (cullin 3)
- Dtl (denticleless E3 ubiquitin protein ligase)
- Fancl (Fanconi anemia, complementation group L)
- Fancm (Fanconi anemia, complementation group M)
- Fbxl2 (F-box and leucine-rich repeat protein 2)
- Huwe1 (HECT, UBA and WWE domain containing 1)
- Itch (itchy, E3 ubiquitin protein ligase)
- Kbtbd8 (kelch repeat and BTB (POZ) domain containing 8)
- Klhl12 (kelch-like 12)
- Klhl22 (kelch-like 22)
- Marchf7 (membrane associated ring-CH-type finger 7)
- Mgrn1 (mahogunin, ring finger 1)
- Msl2 (MSL complex subunit 2)
- Nedd4 (neural precursor cell expressed, developmentally down-regulated 4)
- Nedd4l (neural precursor cell expressed, developmentally down-regulated gene 4-like)
- Neurl1a (neuralized E3 ubiquitin protein ligase 1A)
- Obi1 (ORC ubiquitin ligase 1)
- Pdcd6 (programmed cell death 6)
- Pef1 (penta-EF hand domain containing 1)
- Pex10 (peroxisomal biogenesis factor 10)
- Pex12 (peroxisomal biogenesis factor 12)
- Pex2 (peroxisomal biogenesis factor 2)
- Pex5 (peroxisomal biogenesis factor 5)
- Prkn (parkin RBR E3 ubiquitin protein ligase)
- Rad18 (RAD18 E3 ubiquitin protein ligase)
- Rbx1 (ring-box 1)
- Rnf10 (ring finger protein 10)
- Rnf126 (ring finger protein 126)
- Rnf152 (ring finger protein 152)
- Rnf220 (ring finger protein 220)
- Skp1 (S-phase kinase-associated protein 1)
- Stub1 (STIP1 homology and U-Box containing protein 1)
- Topors (topoisomerase I binding, arginine/serine-rich)
- Trim21 (tripartite motif-containing 21)
- Trim25 (tripartite motif-containing 25)
- Trim37 (tripartite motif-containing 37)
- Trim41 (tripartite motif-containing 41)
- Trim56 (tripartite motif-containing 56)
- Trim63 (tripartite motif-containing 63)
- Tsg101 (tumor susceptibility gene 101)
- Ubb (ubiquitin B)
- Ube2d3 (ubiquitin-conjugating enzyme E2D 3)
- Ube2e1 (ubiquitin-conjugating enzyme E2E 1)
- Ube2e2 (ubiquitin-conjugating enzyme E2E 2)
- Ube2e3 (ubiquitin-conjugating enzyme E2E 3)
- Ube2n (ubiquitin-conjugating enzyme E2N)
- Ube2o (ubiquitin-conjugating enzyme E2O)
- Ube2r2 (ubiquitin-conjugating enzyme E2R 2)
- Ube2t (ubiquitin-conjugating enzyme E2T)
- Ube2w (ubiquitin-conjugating enzyme E2W (putative))
- Ube3d (ubiquitin protein ligase E3D)
- Ube4b (ubiquitination factor E4B)
- Usp10 (ubiquitin specific peptidase 10)
- Wdr48 (WD repeat domain 48)
- Zc4h2 (zinc finger, C4H2 domain containing)
- Zfp598 (zinc finger protein 598)

Gene list: GOBP_PROTEIN_MONOUBIQUITINATION
protein monoubiquitination
Exact source: GO:0006513
